Organism: Homo sapiens
Source: Orphanet rare diseases and associated genes

Associated genes (1):
- PRPS1 (phosphoribosyl pyrophosphate synthetase 1): disease-causing germline mutation(s) (loss of function), PMID:24961627

Disease: X-linked intellectual disability-limb spasticity-retinal dystrophy-arginine vasopressin deficiency
X-linked intellectual disability-limb spasticity-retinal dystrophy-diabetes insipidus syndrome is a rare genetic neurometabolic disease characterized by severe intellectual disability, spastic quadriparesis, Leber´s congenital amaurosis and diabetes insipidus. Additional manifestations include facial dysmorphy (dolichocephalic skull, hypertelorism, deep-set eyes, hypoplastic nares, low-set ears), short stature, truncal hypotonia and axial hypertonia. Brain anomalies (e.g. thin corpus callosum with lack of isthmus and tapered splenium, hypoplasia or atrophy of the optic chiasm, prominent lateral ventricles, diminished white matter), described on magnetic resonance imaging, have been reported. High prenatal α-fetoprotein and intrauterine growth restriction is observed in routine pregnancy examination.
Identifier: ORPHA:423479
Parent terms: is a Disorder of purine metabolism; is a Neurometabolic disease; is a Rare syndromic intellectual disability without multiple congenital anomalies/dysmorphic syndrome; is a Rare disorder with progressive generalized retinal disorder as a major feature
